Gene list: ubiquitin protein ligase binding (GO:0031625)
Species: Caenorhabditis elegans
Database: WormEnrichr library GO Molecular Function 2018
Set type: genes annotated to a Gene Ontology molecular function

Genes (33):
- npl-4.2 (Nuclear protein localization protein 4 homolog 2)
- ubc-1 (Ubiquitin-conjugating enzyme E2 1)
- dlk-1 (Mitogen-activated protein kinase kinase kinase dlk-1)
- cul-2 (Cullin-2)
- ify-1 (Securin-like protein)
- cyb-1 (G2/mitotic-specific cyclin-B1)
- cul-3 (Cullin family profile domain-containing protein;Cullin neddylation domain-containing protein;Cullin-3)
- cul-6 (Cullin-6)
- ubq-2 (Ubiquitin)
- ubc-18 (Ubiquitin-conjugating enzyme E2 ubc-18)
- par-1 (Serine/threonine-protein kinase par-1)
- rpt-2 (putative 26S proteasome regulatory subunit 4)
- ubc-15 (UBC core domain-containing protein;UBIQUITIN_CONJUGAT_2 domain-containing protein;Ubiquitin-conjugating enzyme E2 J2)
- let-70 (Ubiquitin-conjugating enzyme E2 2)
- ufd-2 (Ubiquitin conjugation factor E4 ufd-2)
- chn-1 (E3 ubiquitin-protein ligase CHIP)
- ppm-2 (putative protein phosphatase 2C T23F11.1)
- bath-44 (BTB domain-containing protein)
- unc-45 (UNC-45/Cro1/She4 central domain-containing protein)
- cul-1 (Cullin-1)
- bath-41 (BTB and MATH domain-containing protein 41)
- bath-42 (BTB and MATH domain-containing protein 42)
- sop-2 (Polycomb protein sop-2;SAM domain-containing protein)
- bath-43
- ned-8 (Ubiquitin-like protein NEDD8)
- daf-16 (Forkhead box protein O)
- mel-26 (Protein maternal effect lethal 26;Protein roadkill)
- rps-27A (Ubiquitin-like protein 1)
- F52C6.3 (Ubiquitin-like domain-containing protein)
- cul-5 (Cullin-5)
- npl-4.1 (Nuclear protein localization protein 4 homolog 1)
- ubq-1 (Ubiquitin-related)
- cul-4 (Cullin-4)
